Organism: Rattus norvegicus
Source: Alliance of Genome Resources disease annotations
Evidence codes: IEA electronic annotation

Associated genes (1):
- Hamp (hepcidin antimicrobial peptide): implicated via orthology, IEA based on HAMP (Hsa), Hamp (Mmu)

Disease: hemochromatosis type 2B
A hemochromatosis type 2 that has material basis in homozygous mutation in the HAMP gene on chromosome 19q13.
Identifier: DOID:0111032
Synonyms: HAMP-RELATED CONDITION; HFE2B
Parent terms: is a hemochromatosis type 2
